Organism: Mus musculus
Source: DIANA-TarBase v9

Targets supported by HITS-CLIP (19):
- Heca (hdc homolog, cell cycle regulator)
- Zfp367 (zinc finger protein 367)
- Col4a2 (collagen, type IV, alpha 2)
- Lrp6 (low density lipoprotein receptor-related protein 6)
- Gxylt1 (glucoside xylosyltransferase 1)
- Tnfsf11 (tumor necrosis factor (ligand) superfamily, member 11)
- Fam117b (family with sequence similarity 117, member B)
- Upf1 (UPF1 RNA helicase and ATPase)
- Sacs (sacsin)
- Arid2 (AT-rich interaction domain 2)
- Peli1 (pellino 1)
- Ulbp1 (UL16 binding protein 1)
- Sik1 (salt inducible kinase 1)
- Stk38l (serine/threonine kinase 38 like)
- Cldn1 (claudin 1)
- Mtmr3 (myotubularin related protein 3)
- Tpm3-rs7 (tropomyosin 3, related sequence 7)
- Tmem245 (transmembrane protein 245)
- Tram1 (translocating chain-associating membrane protein 1)

Targets supported by HITS-CLIP, sRNA-Seq (7):
Nlk, S100a10, Rpl32, Golph3, Gtf3c1, Zfr, Srrm2

microRNA: mmu-miR-344f-5p
